microRNA set: ovulation cycle process
Species: Homo sapiens
Database: miEAA, miRPathDB GO Biological process mature

microRNAs (8):
hsa-miR-200c-3p, hsa-miR-145-5p, hsa-miR-29b-3p, hsa-miR-22-3p, hsa-miR-126-3p, hsa-miR-9-5p, hsa-miR-218-5p, hsa-miR-199a-5p
